# Formation of the ternary complex, and subsequently, the 43S complex

Organism: Homo sapiens
Source: Harmonizome dataset Reactome Pathways
Set type: pathway
Association: protein-pathway associations from curated pathways
Measurement: association by literature curation

Genes (48):
RPS4X, EIF3H, EIF3E, EIF3G, EIF1AX, RPS6, RPS29, RPS3, EIF3C, RPS12, RPS24, RPS27, RPS27A, FAU, RPS8, RPS19, RPS10, RPS23, RPS13, EIF3K, RPS5, EIF3A, RPS3A, EIF2S1, EIF3B,
RPS18, RPS25, RPS2, RPS20, EIF3F, RPS11, RPS15, EIF3D, RPS15A, EIF2S3, RPS28, EIF2S2, RPS7, EIF3I, RPS16, EIF3J, RPS4Y1, RPS14, RPS26, RPSA, RPS21, RPS9, RPS17

Link: http://www.reactome.org/PathwayBrowser/#/R-HSA-72695
